Organism: Homo sapiens
Source: miEAA, miRTarBase mature

microRNAs (3):
- hsa-miR-24-3p
- hsa-miR-484
- hsa-miR-7-5p

microRNA set: KCNJ14
